# gene list of ND

Organism: Homo sapiens
Source: Enrichr library Enrichr Users Contributed Lists 2020
Set type: gene lists contributed by users
Resource: https://maayanlab.cloud/Enrichr

Genes (20):
DEFA5, APCS, S100A8, KRT16, C9, THBS1, PIP, APOD, LYZ, KRT1, C3, C8B, HSPA5, CTSD, ACTB, UBC, CTSG, HTRA3, APOA4, LBP
